# ESX1 (ESX homeobox 1)

Organism: Homo sapiens
Source: ChEA3 tissue library, cervix
Content: genes co-expressed with the factor in samples of this tissue

Co-expressed genes (300):
RSPO4, RIPPLY2, FLRT3, QRFPR, ZNF732, GPAT2, STEAP1B, KRT19P1, GYG1P1, LHX1, RPS26P4, HMGA2, S100A14, MRPL30P1, RAB38, GABRA5, HMGA1P1, LAMA3, EMB, PRR18, MATN3, MYH16, SLITRK6, FBXL21P, ARB2BP,
DCBLD2, NKX1-2, BNIP3P17, KCNQ5, RP11-420K14.3, CTCFL, ITGA6, LAMC2, CTSV, FAM3C2P, ALDH1A3, STEAP1, INPP4B, ANKRD20A10P, OVOL2, PPP1R14C, PTHLH, AC087762.1, BCRP4, PPIAP9, FGFBP1, NETO1, RPL7AP28, CDHR1, TBX18,
EVA1A, TGFA, SORCS3, MYO1B, PTBP3, ZBED2, ASIC2, BEX1, KDF1, VSTM2L, EFNB2, BNC1, CDH3, ACTG1P11, ACTG1P2, PSMC1P9, MRGPRX3, ELAVL2, HNRNPA1P26, HTR1B, COL22A1, SERPINB5, CDC50B, LHX6, GALNT3,
PNLIPRP3, GYG1P3, PCDHAC1, ARL4C, ADGRF4, STK24P1, APCDD1L, OR2W3, THBS1, AD000091.3, CYGB, PSPC1P2, PRNP, AJAP1, ZNF878, RPSAP52, TRNP1, BEX2, F3, RP11-402P6.12, GJB2, HSPE1P3, FLRT2, CTSC, MMP1,
LRRC8C, GS1-44D20.1, LDHAP5, C14orf39, FGF5, LL0XNC01-221F2.2, RP11-295P22.2, HMGN2P31, KHSRPP1, NRCAM, SUPT16HP1, HNRNPA1P8, CDS1, XDH, RGS20, ALCAM, RP11-478C6.5, CGB8, SERPINB7, FERMT1, RP11-83M16.3, FST, EEF1A1P1, WIF1, TMA16P1,
HNRNPA1P33, MOB3B, NKX2-4, COL17A1, C1orf116, P2RY2, ANXA2, RP11-478C6.6, XIRP2, S100A2, ACTBL2, MBOAT2, OSTF1P1, NAA50, AC005336.4, TFPI2, CST6, NPBWR1, NEFHP1, PTPRZ1, SH2D5, AC008522.1, GINS1, RP11-1070B7.2, B3GNT5,
HTR7, GPR180, TSPAN1, BMS1P15, RBM46, GPR87, PLPPR5, CAMK2N1, CPNE4, SPCS3, ARMC10P1, INSYN2B, LPAR3, CNTN1, SERPINB2, ITGB6, EMP1, GSTP1, EPCAM, PHYHIPL, ARHGAP29, AC079776.4, CTC-454I21.3, TMEM125, CYP24A1,
OCIAD2, ZNF518B, CDC42, PAK2, AFAP1L2, TUBAL3, AC008268.2, RP11-85G20.2, ARSI, RPL36AP15, EEF1A1P27, NET1, AC004556.1, PTPN1, NAA20, MAJIN, BNIP3P4, C18orf54, IGKV1OR-2, PCNPP3, FHOD3, BLCAP, RP11-665C16.9, KRT6A, DUX4L34,
TP63, YWHAZ, GPR19, ARF6, SDR42E1, FDX1P1, CAP1, SLFN13, UAP1, MAP3K9, DSG2, BMS1P13, ARRDC4, MAGEE1, SLC2A9, EPHB2, CLDN7, RP11-529J17.1, MTSS1, FAM3C, DCK, ARL6, RP11-196I18.3, CGB7, ZNF658B,
GCK, RMI1, HSD17B3, NHLRC1, VAPB, ANXA8, ISM2, GALNT14, CNN2P4, GOLT1A, CTSE, ITCH, STK24, STK39, CNTNAP3P2, ZNF542P, TSPAN16, KLHL2P1, C7orf57, HCG4, ANXA2P1, SOX9, CAV2, BMAL2, HNRNPA1P63,
NIPAL1, YWHAB, ZNF658, FOXD1, IGFBPL1, RPL23AP69, CDH1, HAS2, ZNF560, PFN2, GPR39, CAV1, KRT79, ELOVL4, SSR3, CDK15, CTAGE9, ANXA3, CYP26C1, GSTCD, CNN2P1, SPRR4, PRKCQ, ARHGEF35, CRYBG1,
GCNT1, CYCSP39, SOX15, PORCN, GNPNAT1, SEC14L2, HNRNPUL2, EIF2S1, PTPN20CP, FKBP1A, UBE2K, RAP1GDS1, TJP2, BTBD7, ANXA1, PLXNA2, CCND2, EDARADD, SLC26A7, VEGFC, HNRNPA1P34, LNX2, RP4-742C19.12, KPNA3, WNT7A
